Organism: Homo sapiens
Source: miEAA, GO Annotations indirect mature

microRNAs (14):
- hsa-miR-4257
- hsa-miR-6791-3p
- hsa-miR-3194-5p
- hsa-miR-3152-5p
- hsa-miR-6849-3p
- hsa-miR-6836-3p
- hsa-miR-6819-3p
- hsa-miR-2682-3p
- hsa-miR-4469
- hsa-miR-6877-3p
- hsa-miR-6778-3p
- hsa-miR-6781-3p
- hsa-miR-6829-3p
- hsa-miR-6847-5p

microRNA set: 8-hydroxy-dADP phosphatase activity (GO:0044717)
